Organism: Homo sapiens
Source: Harmonizome dataset Pathway Commons Protein-Protein Interactions
Set type: interacting protein
Association: protein-protein associations from low-throughput or high-throughput protein-protein interaction data
Measurement: association by data aggregation

Genes (1751):
AAK1 AAMP AARS1 ABAT ABCF1 ABCF3 ABR ACAA1 ACACA ACAD9 ACADM ACAP2 ACAT1 ACLY ACO2 ACOT11 ACOX1 ACSL4 ACSS2 ACTA2 ACTB ACTBL2 ACTC1 ACTG1 ACTL6A
ACTN1 ACTN4 ACTR1A ACTR2 ADAM10 ADNP ADRM1 AFG2A AGK AGL AGO1 AGO2 AGO3 AGR2 AHCY AHNAK AHSA1 AIDA AIFM1 AIMP1 AKAP8 AKT1S1 ALB ALDH1B1 ALDH2
ALDH3A2 ALDH9A1 ALDOA ALDOC ALYREF AMPD1 ANAPC1 ANAPC2 ANAPC7 ANK2 ANKFY1 ANKRD11 ANLN ANP32A ANP32B ANPEP ANXA1 ANXA11 ANXA2 ANXA3 ANXA4 ANXA5 ANXA6 ANXA7 ANXA9
AP1B1 AP1G1 AP1M2 AP2A1 AP2B1 AP3D1 AP3S1 APC APC2 APEX1 APOBEC3B ARAP1 ARCN1 ARF1 ARF4 ARFGEF2 ARFIP1 ARG1 ARGLU1 ARHGAP1 ARHGAP35 ARHGAP8 ARHGDIB ARHGEF1 ARHGEF10L
ARHGEF2 ARID1A ARL1 ARL2 ARL6IP1 ARL8A ARPC4 ARRB1 ASAH1 ASNS ASPSCR1 ATG16L1 ATG3 ATG4A ATG4B ATG5 ATG7 ATIC ATM ATP1A1 ATP1A2 ATP2A2 ATP5F1A ATP5F1B ATP5F1C
ATP5MG ATP5PO ATP6V0C ATP6V0D1 ATP6V1A ATP6V1B2 ATP6V1C1 ATP6V1C2 ATP6V1D ATP6V1E1 ATP6V1G1 ATP6V1G2 ATP6V1H AURKB AZGP1 BABAM2 BAG4 BAG6 BAZ1A BAZ1B BCAP29 BCAP31 BCAS2 BCCIP BCKDHA
BCL2L2-PABPN1 BCLAF1 BEND5 BET1 BID BIN1 BLOC1S5 BLOC1S6 BPNT1 BRD2 BRD4 BRD7 BRD8 BRIX1 BTAF1 BUB1 BUB1B BUB3 BZW1 BZW2 C11orf58 C18orf32 C1QBP C8orf33 CAB39
CACYBP CAD CADPS2 CALML5 CALR CAND1 CANX CAPG CAPZA1 CAPZA2 CAPZB CARD10 CARM1 CARS1 CASK CASP3 CAT CBR3 CBS CCDC22 CCDC50 CCNB1 CCND1 CCT2 CCT3
CCT4 CCT5 CCT6A CCT7 CCT8 CD9 CDC16 CDC20 CDC23 CDC27 CDC42 CDC42BPB CDC5L CDC73 CDIPT CDK1 CDK16 CDK18 CDK2 CDK4 CDK5 CDK9 CDKN2AIP CDSN CENPV
CES2 CFL1 CHD1L CHD3 CHD4 CHD8 CHEK1 CHERP CHMP1A CHMP1B CHMP2A CHMP5 CHP1 CHTOP CIRBP CISD2 CIZ1 CKAP4 CKAP5 CKB CLASP1 CLIC1 CLINT1 CLTA CLTC
CLTCL1 CNDP2 CNN2 CNN3 CNOT1 CNOT10 CNOT12 CNOT3 CNPY3 COA6 COASY COG1 COG3 COG4 COG6 COMMD3 COPA COPB1 COPB2 COPE COPG1 COPG2 COPS2 COPS3 COPS4
COPS5 COPS6 COPS7A COPS7B COPS8 COPZ1 CORO1C COXFA4 CPAP CPNE1 CPNE3 CPSF1 CPSF2 CPSF3 CPSF6 CPSF7 CRKL CS CSE1L CSNK1A1 CSNK2A1 CSNK2A2 CSTA CSTB CSTF3
CTNNA1 CTNNB1 CTNND1 CTPS1 CTSA CTSD CTTN CUL1 CUL2 CUL3 CUL4A CUL9 CWC15 CYFIP1 CYP2C8 CYP4Z2P DAGLB DAP3 DARS1 DAZAP1 DCD DCPH1 DCTN1 DCTN2 DCTN3
DDB1 DDOST DDX1 DDX17 DDX19A DDX19B DDX20 DDX21 DDX24 DDX27 DDX39A DDX39B DDX3X DDX41 DDX42 DDX47 DDX5 DDX6 DENND3 DEPDC7 DGAT2L7P DGKK DGKQ DHX15 DHX29
DHX30 DHX36 DHX57 DHX8 DHX9 DIAPH1 DIDO1 DKC1 DLAT DLD DLST DMAP1 DNAAF4 DNAAF5 DNAJA1 DNAJA2 DNAJB1 DNAJC10 DNAJC7 DNM1L DNM2 DNMBP DOCK1 DOCK5 DOCK6
DOCK7 DOCK8 DOK1 DOK7 DPF2 DPYSL3 DRG1 DSC2 DSG1 DSG4 DSP DST DSTN DTD1 DTNA DTYMK DUS3L DUSP3 DUT DYNC1H1 DYNC1I2 DYNC1LI1 DYNC1LI2 EBNA1BP2 ECH1
ECPAS ECSIT ECT2 EDC4 EEF1A1 EEF1A2 EEF1B2 EEF1D EEF1G EEF2 EFHD2 EFTUD2 EHD1 EHD4 EHMT1 EIF2AK2 EIF2B1 EIF2B2 EIF2B3 EIF2B4 EIF2B5 EIF2D EIF2S3 EIF3B EIF3G
EIF3I EIF4A1 EIF4A2 EIF4A3 EIF4B EIF4G2 EIF4G3 EIF5A EIF5A2 EIF5B EIF6 ELAVL1 ELF2 ELMO1 ELMO3 ELP1 ENAH ENO1 ENO2 EPB41L2 EPB41L3 EPDR1 EPHA2 EPPK1 EPRS1
EPS8 EPS8L2 EPS8L3 ERAL1 ERCC1 ERCC6L ERGIC1 ERGIC3 ERH ERLIN1 ERLIN2 ESYT1 ETF1 ETFA ETV6 EWSR1 EXOC1 EXOC2 EXOC3 EXOC4 EXOC5 EXOC6 EXOC7 EXOC8 EXOSC1
EXOSC10 EXOSC2 EXOSC3 EXOSC4 EXOSC9 EZR F7 F8 FAF1 FAM91A1 FANCD2 FANCI FASN FAU FBL FEN1 FERMT1 FERMT2 FGD4 FHOD1 FIG4 FIS1 FKBP1A FLCN FLG
FLG2 FLNA FLNB FLNC FLOT1 FNBP1L FNIP1 FNTB FOXK1 FOXK2 FRMPD3 FTO FTSJ3 FUBP1 FUS FYCO1 G3BP1 G3BP2 G6PD GAA GABARAP GABARAPL1 GABARAPL2 GALNT1 GANAB
GAPDH GAR1 GARS1 GART GATAD2A GBF1 GCN1 GDI1 GDI2 GEMIN4 GEMIN6 GFAP GFPT1 GGH GIGYF2 GLA GLMN GLO1 GLRA2 GLYR1 GM2A GMDS GMPPA GMPS GNA11
GNAI1 GNAI2 GNAI3 GNAS GNB1 GNB3 GNE GNL3 GOLGB1 GOLIM4 GOLPH3 GOPC GOSR1 GOSR2 GOT1 GPA33 GPC4 GPC6 GPI GPN1 GPRC5A GPS2 GRB2 GRIPAP1 GRSF1
GRWD1 GSDME GSK3B GSN GSTP1 GTF2I GTF3C2 GTF3C3 GTF3C4 GTF3C5 GTPBP1 GTPBP4 GUCY2F GULP1 GYG1 GYS1 H1-0 H1-10 H1-2 H2AC4 H2AZ2 H2BC13 H2BC21 H4C6 HACD3
HADHA HADHB HAT1 HAUS7 HBS1L HCFC1 HDAC1 HDAC2 HDHD5 HDLBP HEBP2 HELLS HERC2 HGS HIC2 HIP1R HIRA HIRIP3 HLA-B HLA-C HLTF HMGB1 HNF4A HNRNPA0 HNRNPA1
HNRNPA2B1 HNRNPA3 HNRNPAB HNRNPC HNRNPCL1 HNRNPD HNRNPDL HNRNPF HNRNPH1 HNRNPH2 HNRNPH3 HNRNPK HNRNPL HNRNPM HNRNPR HNRNPU HNRNPUL1 HNRNPUL2 HOOK1 HP1BP3 HPRT1 HSD17B10 HSD17B4 HSDL2 HSP90AA1
HSP90AA2P HSP90AB1 HSP90AB2P HSP90B1 HSPA12A HSPA1B HSPA1L HSPA4 HSPA4L HSPA5 HSPA6 HSPA7 HSPA8 HSPA9 HSPB1 HSPD1 HSPE1 HSPH1 HTT HUWE1 HYOU1 IARS1 IDH1 IDH2 IGF2BP1
IGF2BP2 IGF2BP3 IGHG2 IGHM IGKV1-5 ILF2 ILF3 ILKAP IMPDH2 INPP4B INTS1 INTS3 INTS6 INTS8 IPCEF1 IPO4 IPO5 IPO7 IPO9 IQCB1 IQGAP1 IQGAP2 IQGAP3 IQSEC1 IRGQ
IRS4 IST1 ITPK1 JAK1 JUP KANSL1 KARS1 KBTBD6 KCNH2 KDELR1 KDM1A KEAP1 KHDRBS1 KHSRP KIF11 KIF1A KIF20B KIF21A KIF2A KIF2C KIF4A KIF5B KIFC1 KLC1 KLC2
KLC4 KLHL12 KNL1 KNTC1 KPNA2 KPNB1 KRT1 KRT10 KRT13 KRT14 KRT16 KRT17 KRT18 KRT19 KRT2 KRT24 KRT27 KRT3 KRT31 KRT33B KRT35 KRT4 KRT5 KRT6A KRT6B
KRT6C KRT71 KRT75 KRT76 KRT77 KRT78 KRT8 KRT80 KRT82 KRT85 KRT9 KYAT3 KYNU LAMP1 LANCL1 LAP3 LARP1 LAS1L LASP1 LDHA LENG9 LETM2 LGALS3BP LGALS4 LGALS7B
LGMN LGR5 LIMS1 LIN7A LIN7C LLGL1 LMNA LMO7 LRCH4 LRP10 LRPPRC LRRC1 LRRC15 LRRC40 LRRC47 LRWD1 LSM2 LTN1 LTV1 LUC7L2 LYAR MACF1 MAD1L1 MAD2L1 MAGEE2
MAP1A MAP1B MAP1LC3A MAP1LC3B MAP1S MAP2K3 MAP2K4 MAP2K7 MAP4 MAP7 MAP7D1 MAPK1 MAPK14 MAPK3 MAPK7 MAPK8 MAPK8IP3 MAPKAPK3 MAPRE1 MARK2 MARS1 MAT2A MATR3 MCCC2 MCM2
MCM3 MCM5 MDH2 MDN1 MED12 MED12L MED14 MED16 MED4 MELK MIF MINPP1 MMP2 MOGS MOSPD2 MOV10 MPP2 MRE11 MROH1 MRPS11 MRPS14 MRPS22 MSH2 MSH6 MSN
MTA2 MTA3 MTAP MTHFD1 MTHFD1L MTOR MTPN MTREX MVB12A MVP MX1 MYBBP1A MYCBP2 MYH10 MYH11 MYH14 MYH9 MYL12B MYL6 MYL6B MYO15B MYO1B MYO1C MYO1E MYO1F
MYO6 MYO7B MYOF NACA NACC1 NADSYN1 NAP1L1 NAP1L4 NAPG NARS1 NAT10 NBN NBR1 NCAPD2 NCAPG NCAPH NCBP1 NCKAP1 NCOA5 NCOA7 NCOR1 NDC80 NDRG1 NEDD4 NEDD8
NEK1 NEK9 NELFB NF1 NFKB1 NFKB2 NHERF1 NIBAN2 NIF3L1 NIP7 NIPBL NIPSNAP1 NIPSNAP2 NKRF NME1 NME2 NOC3L NOM1 NONO NOP2 NPEPPS NPM1 NRAS NRBP1 NRG1
NSDHL NSF NSMAF NSMCE3 NSUN5 NTPCR NUCLEOLIN NUDC NUDT1 NUDT16L1 NUDT21 NUF2 NUMA1 NUP107 NUP155 NUP210 NUP214 NUP50 NUP88 NUP93 NXF1 OAT OLA1 OPA1 ORC2
ORC3 OSBP OSBPL10 OTUB1 OXSR1 P4HB PABPC1 PABPC4 PABPN1 PACS1 PAICS PAIP2 PAK4 PARP1 PARVA PARVB PCBD1 PCBP1 PCBP2 PCK2 PCMT1 PCNA PCNT PDCD4 PDCD6
PDCD6IP PDHB PDIA3 PDIA4 PDIA6 PDLIM7 PDS5A PDS5B PDXK PEBP1 PEF1 PELO PFKFB2 PFKL PFKM PFKP PFN1 PFN2 PGAM2 PGAM5 PGK1 PGM2 PHB1 PHB2 PHGDH
PICALM PIK3C2B PIK3R1 PIN1 PIP PIP4K2C PITPNA PITPNB PKLR PKM PKN2 PKP1 PLA2G4A PLA2G4B PLCB3 PLCD3 PLEC PLEK2 PLEKHA2 PLEKHA5 PLEKHA7 PLEKHF2 PLEKHG3 PLEKHH1 PLIN3
PLK1 PLOD1 PLOD2 PLOD3 PLRG1 PLS1 PLS3 PNN POF1B POFUT2 POLD1 POLR1A POLR1C POLR2A POLR2E POLR3D POLR3E PPA1 PPFIA1 PPIA PPIB PPM1A PPM1D PPP1CA PPP1CB
PPP1CC PPP1R7 PPP1R9B PPP2CA PPP2R1A PPP2R2B PPP2R2D PPP3CB PPP4R3A PPP5C PRAF2 PRCC PRDX1 PRDX2 PRDX3 PRDX4 PRDX6 PRH2 PRKAA1 PRKAB1 PRKAG1 PRKAR2A PRKCA PRKCD PRKCI
PRKCZ PRKDC PRMT1 PRMT3 PRMT5 PRP4K PRPF19 PRPF3 PRPF38B PRPF39 PRPF6 PRPF8 PRPH PRPS2 PRRC2C PRXL2A PSEN1 PSMA1 PSMA5 PSMA6 PSMA7 PSMB1 PSMB2 PSMB5 PSMC1
PSMC2 PSMC3 PSMC4 PSMC5 PSMC6 PSMD1 PSMD11 PSMD12 PSMD13 PSMD2 PSMD3 PSMD6 PSME3 PSMG1 PSPC1 PSTPIP2 PTBP1 PTBP2 PTBP3 PTER PTK2 PTP4A1 PTPN1 PUF60 PUM1
PURA PUS1 PWP1 PYGB PYGL QPCT RAB10 RAB11A RAB11B RAB11FIP5 RAB13 RAB14 RAB15 RAB17 RAB18 RAB19 RAB1A RAB21 RAB23 RAB2A RAB33B RAB35 RAB39A RAB3GAP1 RAB3GAP2
RAB43 RAB5A RAB5B RAB5C RAB6A RAB7A RAB8A RAB9A RABAC1 RABEP1 RABL3 RABL6 RAC1 RAC2 RACGAP1 RACK1 RAD18 RAD50 RAE1 RALA RALB RALY RAN RANBP1 RANBP17
RANBP2 RANBP6 RANGAP1 RAP1A RAP1GDS1 RAP2B RAP2C RAPGEF4 RASL11A RASSF1 RASSF5 RAVER1 RBBP4 RBBP5 RBBP6 RBBP7 RBM12B RBM14 RBM15 RBM15B RBM17 RBM22 RBM28 RBM3 RBM34
RBM39 RBM4 RBM45 RBM4B RBM7 RBMX RBMXL2 RBX1 RCBTB1 RCC2 RCN1 RCN2 RCOR1 RDX RFC1 RFC2 RFC3 RFC4 RFC5 RFX1 RFX5 RHEB RHOA RHOT1 RHOT2
RIF1 RIMS1 RINT1 RMND1 RNF130 RNF17 RNF32-DT RNMT RNPS1 RO60 ROCK2 RPF2 RPL10 RPL10A RPL10L RPL11 RPL12 RPL13 RPL13A RPL14 RPL15 RPL18 RPL18A RPL19 RPL21
RPL22 RPL23 RPL23A RPL24 RPL26L1 RPL27 RPL28 RPL3 RPL30 RPL31 RPL34 RPL35A RPL36 RPL37A RPL38 RPL4 RPL5 RPL6 RPL7 RPL7A RPL7L1 RPL8 RPLP0 RPLP1 RPLP2
RPN1 RPS10 RPS11 RPS13 RPS14 RPS15A RPS16 RPS17 RPS18 RPS19 RPS2 RPS20 RPS23 RPS24 RPS25 RPS3 RPS4X RPS5 RPS6 RPS6KA4 RPS6KA5 RPS6KB2 RPS7 RPS8 RPS9
RPSA RPTN RRAS2 RRP1 RRS1 RSF1 RSL1D1 RSU1 RTCB RTN3 RTRAF RUVBL1 RUVBL2 RXRB S100A11 S100A16 S100A6 S100A8 S100A9 SACM1L SAFB SAFB2 SAMHD1 SAR1A SARS1
SART1 SCAF8 SCAMP1 SCAMP2 SCAMP3 SCARB2 SCFD1 SCFD2 SCP2 SCRIB SCYL2 SDCBP2 SDF4 SDHA SDHB SEC13 SEC16A SEC22B SEC23B SEC24A SEC24B SEC24C SEC24D SEC31A SEC61A1
SEC61B SEH1L SEL1L SENP3 SEPTIN10 SEPTIN11 SEPTIN14 SEPTIN2 SEPTIN7 SEPTIN8 SEPTIN9 SERBP1 SERPINB1 SERPINB13 SERPINB2 SERPINB3 SERPINB4 SERPINB6 SERPINH1 SET SETX SF3A1 SF3A2 SF3A3 SF3B1
SF3B2 SF3B3 SF3B4 SFI1 SFN SFPQ SFT2D3 SGK3 SGTA SHB SHC1 SHMT1 SHMT2 SHROOM3 SIGMAR1 SIN3A SIRT7 SKP1 SLC16A1 SLC25A13 SLC25A3 SLC25A33 SLC25A5 SLC25A6 SLC30A9
SLC3A2 SLK SMAD2 SMAD4 SMARCA4 SMARCA5 SMARCAD1 SMARCB1 SMARCC1 SMARCC2 SMARCD1 SMARCE1 SMC1A SMC2 SMC3 SMC4 SMCHD1 SMG1 SMN2 SNAP23 SNAPC4 SNF8 SNPH SNRNP200 SNRNP27
SNRNP40 SNRNP70 SNRPA SNRPA1 SNRPB SNRPC SNRPD1 SNRPD2 SNRPD3 SNRPE SNRPF SNRPG SNW1 SNX1 SNX12 SNX13 SNX14 SNX2 SNX3 SNX4 SNX5 SP100 SPECC1L SPEN SPTAN1
SPTBN1 SQSTM1 SREK1 SRP14 SRP54 SRP68 SRP72 SRP9 SRPX SRRM1 SRRM2 SRRT SRSF1 SRSF10 SRSF11 SRSF2 SRSF3 SRSF4 SRSF5 SRSF7 SRSF9 SSB SSBP1 SSR4 SSUH2
ST13P4 STAB1 STAG1 STAG2 STAM STAMBPL1 STARD10 STARD5 STAT1 STAT3 STBD1 STEAP3 STIP1 STK24 STK3 STK4 STMN2 STOML2 STRAP STRBP STRN3 STUB1 STX12 STX16 STX17
STX18 STX3 STX4 STX5 STXBP2 STXBP3 SUGT1 SUMO1 SUMO2 SUMO3 SUPT16H SWAP70 SYK SYMPK SYNCRIP SYNE1 SYNE2 SYNJ2BP TACC3 TAF15 TAF5L TAGLN2 TALDO1 TANC2 TAP1
TAP2 TARDBP TBC1D15 TBC1D2B TBC1D4 TBL1XR1 TCP1 TEC TECR TEFM TENM3 TEX10 TF TFG TFRC TGM1 TGM2 TGM3 THADA THAP1 THOC6 THRAP3 TIA1 TIAL1 TIMM44
TIMM50 TJP1 TJP2 TKFC TKT TLN1 TLN2 TM9SF1 TMC1 TMED10 TMED2 TMED3 TMED7 TMED9 TMEM160 TMOD3 TMPO TMX1 TNFAIP2 TNFAIP8 TNPO1 TNPO2 TNRC6B TOM1 TOP1
TP53BP2 TP53I3 TPI1 TPM1 TPM3 TPR TPT1 TPX2 TRA2A TRAP1 TRAPPC3 TRAPPC4 TRIM21 TRIM24 TRIM25 TRIM28 TRIM41 TRIM45 TRIP13 TRMT1L TRRAP TRUB1 TSG101 TSLIG3A TSR1
TSR2 TTBK2 TTC1 TTC39B TTLL12 TTN TUBA1A TUBA1B TUBA1C TUBA3C TUBA4A TUBB TUBB1 TUBB2A TUBB3 TUBB4B TUBG1 TUBGCP2 TUBGCP3 TUBGCP4 TUFM TUT4 TWF1 TXLNA TXLNG
TXN U2AF1 U2AF2 U2SURP UBA1 UBA5 UBA52 UBC UBE2B UBE2L3 UBE2M UBE2N UBE2O UBE2S UBE2V2 UBL4A UBN1 UBQLN1 UBQLN2 UBXN1 UBXN7 UCHL3 UCHL5 UGDH UHRF1
ULK3 UMPS UNC45A UNC80 UNC93B1 UPF1 UPF2 URGCP USE1 USH1C USO1 USP10 USP11 USP24 USP39 USP8 USP9X VAC14 VAMP3 VAMP7 VAMP8 VAPA VAPB VASP VAV2
VCL VCP VDAC2 VIM VIPAS39 VPS16 VPS18 VPS25 VPS26A VPS28 VPS29 VPS33A VPS33B VPS35 VPS36 VPS37B VPS45 VPS4A VPS4B VPS51 VSIG8 VSNL1 VTA1 VTI1A VTN
WASF2 WASHC2A WASL WBP2 WDFY3 WDR1 WDR11 WDR18 WDR33 WDR45B WDR48 WDR5 WDR62 WDR77 WRNIP1 WWOX XPNPEP3 XPO1 XPO4 XPO5 XPO7 XPOT XRCC5 XRCC6 XRN2
YAE1 YBX1 YBX3 YEATS4 YLPM1 YTHDC2 YTHDF2 YWHAB YWHAE YWHAQ YWHAZ ZBTB7C ZC3H4 ZC3HAV1L ZC3HC1 ZCCHC8 ZFPL1 ZFYVE1 ZNF207 ZNF326 ZNF510 ZNF638 ZNFX1 ZW10 ZWILCH
ZWINT

Gene list: SEC23A
Sec23 homolog A (S. cerevisiae). The protein encoded by this gene is a member of the SEC23 subfamily of the SEC23/SEC24 family. It is part of a protein complex and found in the ribosome-free transitional face of the endoplasmic reticulum (ER) and associated vesicles. This protein has similarity to yeast Sec23p component of COPII. COPII is the coat protein complex responsible for vesicle budding from the ER. The encoded protein is suggested to play a role in the ER-Golgi protein trafficking. [provided by RefSeq, Jul 2008] (NCBI Entrez Gene Database, 10484)
Link: http://www.ncbi.nlm.nih.gov/gene/10484
